# miR-448

Organism: Homo sapiens
Source: TargetScan Human 7.2
Method: predicted from conserved seed matches in 3' UTRs; 8mer sites are usually the strongest, then 7mer-m8 and 7mer-A1

Predicted targets whose best site is 7mer-a1 (230):
SEMA4F, PHF21A, RNF26, YTHDC1, C6orf120, SH2B3, ACOT13, RPS6KA5, JAKMIP3, TMEM151B, SGK3, EFNA4-EFNA3, PALM2, ASB7, STEAP2, SSBP3, PBXIP1, ZNF652, MON2, ZDHHC2, ERI2, RAI14, SNPH, ZNF703, PRRC1,
RHOU, ZDHHC1, SGMS2, PXDN, KCNQ3, VAMP2, SEMA4G, ZNRF2, EFHD2, SAR1B, ACVR1B, DOT1L, FLRT2, ELOC, KPNA5, KDSR, KCND1, FAM124A, NHSL3, ACAP3, UBFD1, PDP2, HCN1, FBXL4, IQCK,
KATNIP, CAPN15, CFL2, MTMR12, SKI, NCAM2, ZCCHC14, SPTBN4, MYCL, KDM2B, CIB2, ATP2C1, NMT2, RFFL, CDH6, RBM7, CIC, ADGRA2, PKNOX2, SIGMAR1, OTUD4, KLF3, CALN1, UBE2K, XKR7,
KMT5B, TP53INP2, UBE2G1, RGS17, MTF1, APC, MFN1, GPR4, CCND2, HOXC8, FURIN, OTUD7B, THAP2, DPY19L1, ZNF704, DAB2, SYT10, ADAMTS8, AZIN2, SMARCD2, MKNK2, PPP1R12B, ADAM19, IFFO2, CHRM2,
NEUROD4, AP5M1, ARHGEF40, ANKRD50, HTR1F, ARNT, WNK3, ING2, KDM5A, SCRT2, KDM7A, RBBP5, USP31, SORL1, KPNA4, ZDHHC23, GJA9, DMD, KCNK12, SENP7, HNRNPK, GALNT3, LIMS1, SLC4A4, NEUROD2,
DNAJB4, ENSG00000267618, RBAK, KCTD16, NEK9, MIOS, ZMIZ1, PAX2, ZBTB20, ME1, TGFBR2, PLEKHM1, ZBTB10, FAM168A, FAT3, SPHK2, NFASC, MDN1, MTRF1L, KCNA6, CKAP4, GFPT2, TRHDE, PTPN3, DSE,
USP44, MBD6, DVL3, BSN, BAG4, SOST, FAM177A1, RPL22, DUSP3, ROR1, BRMS1L, CELF6, UNKL, RAP2B, TTYH3, SLC25A12, TMX1, BPTF, YIPF2, PHF7, NAA50, ATXN1L, NFATC2, EEIG1, USP49,
NUFIP1, PIGA, CCNT1, GATAD2A, HEY2, ZBTB7B, UBR7, C8orf44-SGK3, TESK2, AKT3, ELK4, MYCBP, DDIT4, ATP2B2, ZBTB26, PTGFRN, RASA1, TXLNG, ZBTB43, ACTN4, BTBD7, XKR4, LAMC1, NUDT4, NEBL,
GAB1, DEXI, BEND4, HMCES, CCDC50, RAD54L2, SP8, SUN2, PLEKHA3, STRN, C9orf40, NFATC3, KLHL3, UBN2, KIAA1549, NFYA, SH3BP4, TBPL1, ERO1B, CDH4, LDLRAD4, PXMP4, SCML2, FOXO3, GRIK4,
CCSER2, NMNAT2, HECW1, ANK1, DESI2

Predicted targets whose best site is 7mer-m8 (194):
CA5B, AEBP2, TACC1, H3-3B, LYRM2, CRBN, ABAT, NFE2L3, NPAS3, ELF2, GPR37, RORB, NLGN1, SIM1, MED13L, KLF13, TSC22D1, ACSL6, JAK1, MAP2K6, ZNF644, RAD51D, APPBP2, PKIB, ZNF654,
AZI2, SLC7A14, CNTN5, GPCPD1, HS3ST3A1, SEL1L3, CRNKL1, ARMC8, DACT1, PDE10A, TTC28, CADM2, NOL4L, SRSF10, DYRK2, UPP2, CYSLTR1, AMOT, NEXMIF, GPC6, PFN2, ROBO2, ORC6, AIDA, OTX2,
TCF4, SPESP1, NRG3, SNTB2, MTDH, SPEN, RAB5B, IGFBP3, MAPK1IP1L, CNTN4, CABP7, VLDLR, EIF4E3, KANK4, FOXJ3, RAPGEF4, AGO1, HOMER1, RAP2C, GRIK3, ETV1, AC022498.1, XYLT1, SEMA3A, RAVER2,
MARCHF9, HIPK2, SLAIN2, GRID2, UBQLN2, PAPPA, ABRAXAS1, DLGAP4, RIMKLA, SLC44A1, KCNC4, ST8SIA4, MITF, FNBP4, KRAS, ABLIM3, CEP97, NAPG, FRMD5, HIF1A, ANKRD33B, TBC1D30, RNF144A, CDYL2, MIMS2,
BNC2, POU6F2, PDS5A, BNIP2, UBE2Z, HSDL2, BRD4, C11orf87, NDST4, MAPRE2, INA, ZFP37, STT3A, RGS7BP, AMMECR1, WDR17, QTMAN, SYNCRIP, IGLON5, SLC26A4, ZC3H12C, DARS1, RAB21, SERBP1, SATB1,
PSD3, DTNA, TAOK1, STK4, REST, PURA, INO80D, CALM2, FBXO45, HOXA11, NTF3, KPNA3, ADAT2, FHIP2A, GABRA4, ALG14, AP001267.2, PDP1, SYDE1, TPCN1, ATP11A, BTG3, ANKRD13C, ROCK1, RASGRP1,
CHUK, KLF7, GABRB3, KMT2D, FAM133B, FBXO28, TBR1, ARHGEF6, SCN4B, SUGT1, GPAT4, PRKAR2B, ZNHIT6, UBE2J1, CLDN18, FRS2, KIF2A, ZNF793, GDF6, ACVR1C, TLR4, AGO3, JPH3, ITM2B, KLHL28,
LHX1, EEF2K, EBF1, OTUD7A, TNFAIP3, MOSPD1, EPHB2, ARIH1, RNF217, LPP, GABRB2, DTX4, SAMD12, PEX5L, CEP15, NT5DC1, FZD3, CHD7, RAB2B

Predicted targets whose best site is 8mer (262):
TENM1, CAPRIN1, BACH2, FAXC, PIANP, NECTIN3, ETNK1, CNTNAP1, DCLK1, PKHD1, RAB12, ACVR2A, MFHAS1, SLC5A7, SERTAD2, CDH10, ZNF366, PAM, TBXT, TEK, UBE2W, PCDHGA8, AC012123.1, PCDHGA1, RPS6,
MBTD1, KCNH7, ATAD2B, AL590483.1, KLF5, PANK1, PCDHGB6, HAPLN1, NBEA, MBNL3, AUTS2, VAMP4, GPHN, SPOPL, PTPRE, ARFGEF3, SIRT1, SPRED1, PCDHGA11, ANKRD29, ZZEF1, PDE4D, VCL, SYT9, VASH2,
SS18, ELL2, CDK19, PHKB, SOX6, PTF1A, MYLK3, KREMEN1, PIK3R1, PDE7A, PCDHGB1, USP6, PCDHGC4, BRINP1, KCNC3, SGPP1, PROX1, GAN, PCDHGB7, HOXC12, PAXBP1, DLL4, DDX6, PAQR3, CRTC1,
GLCE, ZNF521, PCDHGC3, RANBP2, USF3, DTX3, IPO7, ZDHHC20, PANK3, UNC5C, HECTD2, SGIP1, PCDHGA4, EBPL, GRHL3, MSI2, KCNK10, PCDHGA10, STIMATE, PCDHGA2, OSMR, SBNO2, GUCY1A2, PCDHGA6, GJD2,
CPSF2, CYTH3, HDLBP, SLCO5A1, ZEB2, DAAM1, PCDHGA9, SKIC3, FAF1, KIF7, OXR1, TMEM170B, ZBTB34, RP11-1055B8.7, ITPRIPL2, HCFC2, RICTOR, LNPEP, RALGPS2, C21orf91, NAV1, LIPC, ORC4, PELI1, DPP4,
CACNA1C, PPP6C, BPNT2, NDUFB9, BCL2, C1GALT1C1, ABHD13, PCDHGB2, OMD, RNF19A, EPHA4, RCOR1, CAP1, KDM5C, SPRY2, MBNL2, LITAF, BTAF1, PLEKHA6, PTBP1, NFIC, PCDHGC5, E2F3, BMAL1, PIP4P2,
HECW2, ADD1, PIGV, LEPROTL1, PRDM16, MPPED2, MYO5A, FAM168B, KCNQ4, MEF2C, ANO8, TBX2, ADO, DAGLA, RAB7A, PLCE1, STXBP5L, WWP1, GEM, TLCD4, DCP2, UNC5A, PPIL2, MYH3, PCDH8,
GNAI1, PRKAB2, N4BP2L2, SUMO2, C17orf75, FXR1, TBC1D19, LIN54, PPP4R2, SOCS5, B3GAT2, ANKRD52, KCNB1, ALDH3A2, USP36, CLCN5, RHEBL1, CBX5, SUSD6, KCNA4, SESTD1, ANK3, APBB2, GMEB1, AZIN1,
CILK1, PCDHGA12, DCC, CTTN, JOSD1, KCNMB2, VEZF1, SLC16A7, CACNA1D, NFIA, PCDHGB4, RTN4RL1, USP9X, DOCK9, IGSF10, FBXO33, CPEB2, TMSB4X, RBBP7, IRS2, RP2, PCDHGA5, NR4A3, ARL5B, ZBTB7A,
MAP3K7, SMURF1, RAB11FIP2, KCNK3, PCDHGB3, PCDHGA3, ILRUN, PRKG1, SYN1, TMEM64, FERMT2, WRNIP1, TBX3, GRIK2, PSMA5, KLHL5, LRRC57, TYRP1, SYT4, SCN5A, PHF3, RBM26, SH3KBP1, RPL36A-HNRNPH2, DOC2A,
IGF1R, TCEAL1, KCTD9, PCDHGA7, MYEF2, SP3, DCAF5, MPC1, RASGRF2, XYLT2, IKZF1, CCDC144A
